Compound: PD226984
Species: Homo sapiens
Database: Probes & Drugs

Targets (6):
- NPSR1 (neuropeptide S receptor 1): biochemical pActivity 4.9
- CYP2C9 (cytochrome P450 family 2 subfamily C member 9): biochemical pActivity 4.9
- CYP3A4 (cytochrome P450 family 3 subfamily A member 4): biochemical pActivity 5.5
- CYP2C19 (cytochrome P450 family 2 subfamily C member 19): biochemical pActivity 4.85
- POLB (DNA polymerase beta): biochemical pActivity 4.55
- CYP1A2 (cytochrome P450 family 1 subfamily A member 2): biochemical pActivity 5.5
